Organism: Homo sapiens
Source: Enrichr library Tabula Sapiens
Set type: marker genes of a cell type
Resource: https://tabula-sapiens-portal.ds.czbiohub.org/

Genes (100):
A2M, ADH1B, APOD, B2M, C1R, C1S, C3, CCDC80, CD63, CLU, COL1A2, COL3A1, COL6A2, CST3, DCN, EEF1A1, FAU, FBLN1, FBN1, FTH1, FTL, GPX3, GSN, IFITM3, IGFBP4,
IGFBP5, IGFBP6, LGALS1, MFAP5, MGP, MMP2, MT-ATP6, MT-CO1, MT-CO2, MT-CO3, MT-CYB, MT-ND3, MT-ND4, MT1X, MT2A, NNMT, PLA2G2A, PTMA, RPL11, RPL12, RPL13A, RPL14, RPL18, RPL18A, RPL19,
RPL28, RPL29, RPL3, RPL30, RPL32, RPL34, RPL35A, RPL36, RPL37, RPL37A, RPL39, RPL41, RPL7A, RPL8, RPL9, RPLP0, RPLP1, RPLP2, RPS11, RPS13, RPS14, RPS15, RPS15A, RPS16, RPS18,
RPS19, RPS2, RPS23, RPS24, RPS27, RPS27A, RPS28, RPS3, RPS3A, RPS4X, RPS6, RPS7, RPS8, RPS9, S100A10, S100A6, SERPINF1, SERPING1, SLPI, SPARCL1, TIMP1, TIMP3, TMSB10, TPT1, VIM

Gene list: Trachea-connective Tissue Cell
